Organism: Homo sapiens
Source: Human Reference Atlas ASCT+B tables
Organ: spinal cord
References: https://doi.org/10.1016/j.neuron.2023.01.007

Gene markers (3):
PRDM8, CDH23, NFIX

Cell type: Medial Excitatory Neuron 3, spinal cord
Located in: lumbar spinal cord lateral horn
